Relations of Homo sapiens ELAC1 in curated interaction databases, through Pathway Commons

ELAC1 interacts with MIR200C (BioGRID) [PMID 28431233]; MIR25 (BioGRID) [PMID 28431233]; PJA1 (BioGRID) [PMID 21461837].